microRNA set: protein phosphatase activator activity (GO:0072542)
Species: Rattus norvegicus
Database: miEAA, GO Annotations indirect mature

microRNAs (3):
rno-miR-181d-3p, rno-miR-1-3p, rno-let-7a-5p
